Organism: Homo sapiens
Source: Enrichr
Each entry lists genes read from a pathway figure of a published paper.

PMC5872357 F1: GHRHR, RYR2, HDAC4, IDH2, GHRH
PMC5872691 F1: CBS, DNMT3A, DNMT3B, MTHFR, MTR, DNMT1, DHFR
PMC5873314 F1: NTRK2, NTRK1, BDNF, NGF, COMT
PMC5874277 F3: HPCA, STAT3, PLD1, TYR, CDC42
PMC5874668 F4: AR, ACE2, ACE, HGF, ATR
PMC5874734 F1: CD86, IMPACT, RIPK3, IRF3, CD28, MLKL
PMC5875170 F2: RHEB, MLST8, ULK1, DEPTOR, MTOR
PMC5875422 F8: UGT8, UGT8A, SGMS1, OLIG2, ASPA, ASPNAT
PMC5876636 F2: TGFB1, VCAN, SMAD4, PLOD2, THY1, PTPN6
PMC5876656 F1: LATS2, LATS1, TAFAZZIN, MST1, NF2
PMC5877513 F1: SMAD3, CXCL8, SMAD2, SMAD4, ANGPTL4, SIRT7
PMC5877574 F2: ATM, CDC25A, CDK1, ATR, MDM2, CDC25C
PMC6987096 F8: TGFB1, DUSP2, CRTC2, HSD3B1, HSD3B2, USF2
PMC5878942 F2: PPARA, TFAM, PYGM, PCK1, HK2
PMC5878942 F3: G6PC1, PRMT3, FAS, PCK1, FOXO1
PMC5879088 F1: POMC, STAT3, NOX4, SOD3, AGRP, JAK2
PMC5879765 F4: NPS, BMP2, EBP, OSM, RAC1, RUNX2
PMC5879898 F6: EPO, IL6, PIM1, STAM, EGFR
PMC5880536 F2: IL22, IL21, IL22B, IFNG, AHR, TNF
PMC5881172 F1: SP1, XBP1, SP2, ATF6, ATF4
PMC3932023 F2: RAB2B, RAB9A, RAB13, RAB27A, RAB27B, RAB5A
PMC5278824 F1: FECH, ALAD, UROD, ABCB6, UROS, CPOX, PPOX
PMC5883056 F7: RXRA, ALDH2, FGFR1, IGF1, RARA, ESR1, COMT, FGF4
PMC5883056 F8: EGF, SP1, GSK3A, ESR1, EGFR, COMT, SKP1, SKP2
PMC5883109 F9: TLR2, GSK3B, IRAK2, TRAF6, TIRAP, IRAK4
PMC5883129 F2: RELA, TRAF6, TRIM25, TRAF3, IRAK4
PMC5884111 F6: RHEB, PTEN, MET, TSC2, TSC1, EGFR
PMC5884924 F9: BMP4, SMAD1, NLRP3, TNC, TLR4, HOXA5
PMC7459646 F7: CBS, BHMT, MTR, GNMT, DNMT1
PMC5885413 F3: ROCK2, MMP2, RAC1, RAC2, TIAM1, RHOC, CDC42
PMC5887474 F3: PCNA, CCNB1-PS, CCNB1, PLK1, CDKN1A, GADD45A, AURKA
PMC5888214 F4: INSIG1, SCAP, HMGCR, NPC1, LDLR
PMC7022656 F9: XBP1, NGLY1, DDI2, NRF1, ATF6, GCLM, EIF2A, ATF4
PMC5889282 F7: BGN, TGFBR1, EGFR, TGFBR2, DCN
PMC5889571 F2: SMAD2, TF, SMAD4, TRF, CD109, TGFBR2
PMC5889750 F6: ECSIT, TRADD, HP, MTOR, HRG, CFB
PMC5442653 F3: AKT3, AKT1, AKT2, RAB8A, PTEN, MTOR
PMC5889818 F3: RIPK3, TRADD, FADD, TNF, MLKL, RIPK1, BID
PMC5889982 F1: CXCL12, GSK3B, GRK5, CXCR4, MLST8, MTOR, EGFR
PMC5890100 F2: MYD88, TOLLIP, BAD, BAX, JUNB, MTOR, RELB

Collection: PFOCR Pathways 2023
